Organism: Homo sapiens
Source: miEAA, NPInter mature

microRNAs (1):
- hsa-miR-106a-3p

microRNA set: RP11-197N18.2
